Gene list: PROPYLTHIOURACIL
Species: Homo sapiens
Database: Enrichr library DGIdb Drug Targets 2024
Set type: protein targets of a drug or compound
Resource: https://dgidb.org/

Genes (16):
- GJA1 (gap junction protein alpha 1)
- CYP2C9 (cytochrome P450 family 2 subfamily C member 9)
- MPO (myeloperoxidase)
- CYP2D6 (cytochrome P450 family 2 subfamily D member 6 (gene/pseudogene))
- BDNF (brain derived neurotrophic factor)
- DIO1 (iodothyronine deiodinase 1)
- PRL (prolactin)
- MYO9B (myosin IXB)
- CYP2C19 (cytochrome P450 family 2 subfamily C member 19)
- IL2RA (interleukin 2 receptor subunit alpha)
- PRKAB1 (protein kinase AMP-activated non-catalytic subunit beta 1)
- TNF (tumor necrosis factor)
- TP53 (tumor protein p53)
- LEP (leptin)
- TPO (thyroid peroxidase)
- CYP1A2 (cytochrome P450 family 1 subfamily A member 2)
